Gene set: hypb
Species: Homo sapiens
Database: Harmonizome dataset GeneRIF Biological Term Annotations
Set type: biological term
Association: gene-biological term associations from literature-supported statements describing functions of genes
Measurement: association by literature curation

Genes (7):
SETD2, EHMT2, ASH1L, POLR2A, NSD1, NSD2, KMT5A
